# ATPase binding

Organism: Sus scrofa
Source: Gene Ontology annotations
Aspect: molecular function
Evidence codes: IBA biological aspect of ancestor; IEA electronic annotation; IPI physical interaction; ISS sequence or structural similarity

Binding to an ATPase, any enzyme that catalyzes the hydrolysis of ATP.

Genes annotated directly (6):
- CLPP (caseinolytic mitochondrial matrix peptidase proteolytic subunit): enables, IBA
- ATP1A1 (ATPase Na+/K+ transporting subunit alpha 1): enables, IPI with ATP1B1 (occurs in kidney) PMID:19542013
- ATP1B1 (ATPase Na+/K+ transporting subunit beta 1): enables, IPI with ATP1A1 (occurs in kidney) PMID:19542013; IEA
- ATP6V0A2 (ATPase H+ transporting V0 subunit a2): enables, IBA
- ATP5IF1 (ATP synthase inhibitory factor subunit 1): enables, ISS; IBA; IEA
- TCIRG1 (T cell immune regulator 1, ATPase H+ transporting V0 subunit a3): enables, IBA

Genes annotated directly: enables, IEA (51):
- ABCA1 (ATP binding cassette subfamily A member 1)
- ANK1 (ankyrin 1)
- ATP1B2 (ATPase Na+/K+ transporting subunit beta 2)
- ATP6V0A4 (ATPase H+ transporting V0 subunit a4)
- ATP6V1G1 (ATPase H+ transporting V1 subunit G1)
- ATP6V1G3 (ATPase H+ transporting V1 subunit G3)
- ATXN3 (ataxin 3)
- BRSK2 (BR serine/threonine kinase 2)
- CDK5RAP1 (CDK5 regulatory subunit associated protein 1)
- CHMP4A (charged multivesicular body protein 4A)
- DBNDD2 (dysbindin domain containing 2)
- DNAJB1 (DnaJ heat shock protein family (Hsp40) member B1)
- DNAJC10 (DnaJ heat shock protein family (Hsp40) member C10)
- ESR1 (estrogen receptor 1)
- EZR (ezrin)
- FBL (fibrillarin)
- FXYD3 (FXYD domain containing ion transport regulator 3)
- HRC (histidine rich calcium binding protein)
- LCK (LCK proto-oncogene, Src family tyrosine kinase)
- METTL21A (methyltransferase 21A, HSPA lysine)
- NCSTN (nicastrin)
- NKAIN1 (sodium/potassium transporting ATPase interacting 1)
- NKD2 (NKD inhibitor of WNT signaling pathway 2)
- NOP58 (NOP58 ribonucleoprotein)
- NR1H2 (nuclear receptor subfamily 1 group H member 2)
- NUFIP1 (nuclear FMR1 interacting protein 1)
- PEX19 (peroxisomal biogenesis factor 19)
- PGR (progesterone receptor)
- PIH1D1 (PIH1 domain containing 1)
- PPP3CA (protein phosphatase 3 catalytic subunit alpha)
- PSEN1 (presenilin 1)
- PTPN3 (protein tyrosine phosphatase non-receptor type 3)
- RALA (RAS like proto-oncogene A)
- RALB (RAS like proto-oncogene B)
- SELENOS (selenoprotein S)
- SLC26A9 (solute carrier family 26 member 9)
- SLC2A13 (solute carrier family 2 member 13)
- SNX10 (sorting nexin 10)
- SVIP (small VCP interacting protein)
- SYVN1 (synoviolin 1)
- TAF9 (TATA-box binding protein associated factor 9)
- TMEM106B (transmembrane protein 106B)
- TMTC4 (transmembrane O-mannosyltransferase targeting cadherins 4)
- TOR1AIP1 (torsin 1A interacting protein 1)
- TRPC1 (transient receptor potential cation channel subfamily C member 1)
- TUNAR (transmembrane neural differentiation associated intracellular calcium regulator)
- UBXN6 (UBX domain protein 6)
- USP25 (ubiquitin specific peptidase 25)
- VCPKMT (valosin containing protein lysine methyltransferase)
- WFS1 (wolframin ER transmembrane glycoprotein)
- ZNHIT6 (zinc finger HIT-type containing 6)

Identifier: GO:0051117
Parent terms: is a enzyme binding
